# PMC3279748 F2

Organism: Homo sapiens
Source: Enrichr library PFOCR Pathways 2023
Set type: genes read from a pathway figure of a published paper
Resource: https://pfocr.wikipathways.org/

Genes (9):
- KLC2 (kinesin light chain 2)
- RALB (RAS like proto-oncogene B)
- CASP3 (caspase 3)
- STAT3 (signal transducer and activator of transcription 3)
- RALA (RAS like proto-oncogene A)
- JAK2 (Janus kinase 2)
- BAX (BCL2 associated X, apoptosis regulator)
- CASP9 (caspase 9)
- BAD (BCL2 associated agonist of cell death)

Study: PMC3279748
